GO term: ghrelin secretion
Species: Macaca mulatta
Database: Gene Ontology annotations
Description: The regulated release of ghrelin from a cell. Ghrelin is a 28 amino acid hunger-stimulating peptide hormone.
Identifier: GO:0036321
Parent terms: is a peptide hormone secretion
Aspect: biological process
Evidence codes: IEA electronic annotation

Genes annotated directly (1):
- FFAR4 (free fatty acid receptor 4): involved in, IEA
